Organism: Homo sapiens
Source: MSigDB 2026.2.Hs, GO biological process

Members (369):
AADAT, AASDHPPT, AASS, ABAT, ABCB11, ABCD1, ABCD2, ABCD3, ABCD4, ABHD1, ABHD2, ABHD3, ACAA1, ACAA2, ACACB, ACAD10, ACAD11, ACAD8, ACADL, ACADM, ACADS, ACADSB, ACADVL, ACAT1, ACBD5,
ACMSD, ACOT4, ACOT7, ACOT8, ACOX1, ACOX2, ACOX3, ACOXL, ACSF3, ACSS1, ACSS2, ACTN3, ADA, ADA2, ADCY10, ADH4, ADH5, ADHFE1, ADIPOQ, ADSS2, ADTRP, AFMID, AGMAT, AGXT, AGXT2,
AIG1, AKR1A1, AKR1B10, AKR1C3, AKR1D1, AKT1, AKT2, ALDH18A1, ALDH1B1, ALDH1L1, ALDH1L2, ALDH2, ALDH3B1, ALDH3B2, ALDH4A1, ALDH5A1, ALDH6A1, ALDH7A1, ALDOA, ALDOB, ALDOC, AMACR, AMDHD1, AMDHD2, AMT,
ARG1, ARHGAP11B, ASRGL1, ASS1, ATP2B4, AUH, BCAT1, BCAT2, BCKDHA, BCKDHB, BCKDK, BDH1, BDH2, BLMH, CAD, CARNMT1, CARNS1, CBR3, CBS, CDA, CDO1, CES1, CPT1A, CPT1B, CPT2,
CRAT, CROT, CRYL1, CRYM, CSAD, CYP1A1, CYP24A1, CYP26A1, CYP26B1, CYP26C1, CYP27A1, CYP27B1, CYP2W1, CYP39A1, CYP3A4, CYP46A1, CYP4A11, CYP4F11, CYP4F12, CYP4F2, CYP4F3, CYP4F8, CYP7A1, DAO, DBT,
DCXR, DDAH1, DDO, DECR1, DECR2, DERA, DHDH, DHTKD1, DLAT, DLD, DPEP1, DPEP2, DPEP3, ECH1, ECHDC1, ECHDC2, ECHS1, ECI1, ECI2, EHHADH, ENO1, ENO2, ENO3, ENPP4, ENSG00000274276,
ENSG00000293349, ENTPD4, ENTPD7, ESD, ETFA, ETFB, ETFBKMT, ETFDH, FAAH, FAH, FGF23, FMO1, FOXK1, FOXK2, FUT1, FUT2, FUT4, FUT5, FUT6, FUT7, FUT8, FUT9, GAD1, GALE, GALK1,
GALM, GALT, GAPDH, GAPDHS, GATD1, GCAT, GCDH, GCK, GCSH, GDA, GK, GK2, GK5, GLB1, GLB1L, GLB1L2, GLB1L3, GLDC, GLS, GLS2, GLUD1, GLUD2, GLUL, GLYAT, GLYCTK,
GNPDA1, GNPDA2, GOT1, GOT2, GPD2, GPI, GPT, GPT2, GSTZ1, HAAO, HACL1, HACL2, HADH, HADHA, HADHB, HAGH, HAL, HAO1, HDC, HGD, HIBADH, HIBCH, HK1, HK2, HK3,
HMGCL, HMGCLL1, HNF4A, HNMT, HOGA1, HPD, HSD17B10, HSD17B14, HSD17B4, HSD17B6, HYKK, IDO1, IDO2, IL4I1, IRS1, IRS2, IVD, KMO, KYNU, LDHA, LDHAL6A, LDHAL6B, LDHB, LDHC, LDHD,
LEP, LONP2, LPIN1, LPIN2, LPIN3, LRP5, MAPDA, MAT1A, MCAT, MCCC1, MCCC2, MCEE, MFSD2A, MIOX, MIR21, MIR210, MLYCD, MPI, MPST, MTHFS, MTLN, MTRR, NAGK, NOS1, NOS2,
NOS3, NPL, NTSR1, NUDT1, NUDT10, NUDT11, NUDT19, NUDT3, NUDT4, NUDT4B, NUDT5, OAT, OTC, OXCT1, OXCT2, PAH, PARK7, PCCA, PCCB, PDXP, PEX13, PEX2, PFKL, PFKM, PFKP,
PGAM1, PGAM2, PGAM4, PGK1, PGM1, PHYH, PIPOX, PKLR, PKM, PLA2G15, PLIN5, PNKD, PNP, POFUT3, PON1, PON2, PON3, PPARA, PPARD, PPM1K, PRODH, PRODH2, PYCR1, PYCR2, PYCR3,
QPRT, RBKS, RENBP, RIDA, RIMKLA, RIMKLB, SCARF1, SCP2, SDS, SDSL, SHMT1, SHMT2, SLC16A1, SLC16A3, SLC25A17, SLC25A21, SLC25A44, SLC27A2, SNX17, SORD, SULT1A1, SULT1A2, SULT1A3, SULT1A4, SULT1B1,
SULT1C4, SULT1E1, SULT2A1, TAT, TDO2, TKFC, TKTL1, TPI1, TST, TWIST1, TXN2, TYSND1, UPB1, UPP1, UPP2, URAD, UROC1, XDH, XYLB

Gene set: GOBP_SMALL_MOLECULE_CATABOLIC_PROCESS
small molecule catabolic process
Exact source: GO:0044282
